GO term: [2Fe-2S] cluster assembly
Species: Aspergillus nidulans FGSC A4
Database: Gene Ontology annotations
Description: The incorporation of two iron atoms and two sulfur atoms into an iron-sulfur cluster.
Identifier: GO:0044571
Synonyms: 2Fe-2S cluster assembly
Parent terms: is a iron-sulfur cluster assembly
Aspect: biological process
Evidence codes: IBA biological aspect of ancestor; IEA electronic annotation

Genes annotated directly (5):
- ANIA_01469 (J-type chaperone JAC1): involved in, IBA; IEA
- ANIA_02508 (cysteine desulfurase): involved in, IEA
- ANIA_04304 (monothiol glutaredoxin GRX5): involved in, IBA; IEA
- ANIA_04655 (putative iron-sulfur cofactor synthesis protein (Isu1)): involved in, IEA
- ANIA_07567 (PICOT family protein): involved in, IBA
